MP_ABNORMAL_BRUCH_MEMBRANE_MORPHOLOGY
Mus musculus, MSigDB 2026.2.Mm, Mammalian Phenotype Ontology

any structural anomaly of the transparent, nearly structureless inner layer of the choroid in contact with the pigmented layer of the retina

Exact source: MP:0005239

Members (12):
Abca4, Abcc6, Apoe, C1qtnf5, Ccl2, Ccr2, Cd46, Cfh, Efemp1, Ldlr, Ppargc1a, Timp3
